Organism: Homo sapiens
Source: miEAA, miRTarBase mature

microRNAs (1):
- hsa-miR-26b-5p

microRNA set: MRPS28
